# oxaprozin

Organism: Homo sapiens
Source: DSigDB
Evidence: PubChem bioassay activity

Targets (3):
- DLD (dihydrolipoamide dehydrogenase)
- PPARG (peroxisome proliferator activated receptor gamma): Ratio Potency (uM) 9.52052 uM; Potency 15.089 uM
- ITGA4 (integrin subunit alpha 4)
